Organism: Aspergillus nidulans FGSC A4
Source: Gene Ontology annotations
Aspect: molecular function
Evidence codes: IBA biological aspect of ancestor; IEA electronic annotation; ISS sequence or structural similarity

Genes annotated directly (4):
- ANIA_11180 (uncharacterized protein): enables, IBA
- AN8748: enables, IBA; IEA; ISS
- ANIA_03757: enables, IBA
- ANIA_02497 (palmitoyl-protein thioesterase family protein): enables, IEA

GO term: palmitoyl-(protein) hydrolase activity
Catalysis of the reaction: palmitoyl-protein + H2O = palmitate + protein.
Identifier: GO:0008474
Synonyms: palmitoyl-protein hydrolase activity; palmitoyl-protein thioesterase activity; palmitoyl-protein thiolesterase activity
Parent terms: is a thiolester hydrolase activity; is a palmitoyl hydrolase activity; is a catalytic activity, acting on a protein
